harmaline CTD 00006074
Homo sapiens, Enrichr library DSigDB

Set type: genes related to a drug: targets, kinase assay hits, perturbation signatures and literature links
Resource: http://tanlab.ucdenver.edu/DSigDB/DSigDBv1.0/

Genes (21):
RUNX1, PREPL, CXCL8, ATAD5, TDP1, CBFB, IL1B, CYP1A1, SLC5A7, CYP1A2, CCL2, HTT, NFKB1, CYP2D6, AHR, HSD17B10, RECQL, RELA, PSMD14, MAP4K2, KLK7
